# suramin binding

Organism: Homo sapiens
Source: Gene Ontology annotations
Aspect: molecular function
Evidence codes: IEA electronic annotation; IMP mutant phenotype

Binding to suramin, a naphthalenesulfonic acid compound which is used in the treatment of diseases caused by trypanosomes and worms.

Genes annotated directly (2):
- RYR2 (ryanodine receptor 2): enables, IMP PMID:19220289
- P2RX1 (purinergic receptor P2X 1): enables, IEA

Identifier: GO:0043924
Synonyms: Germanin binding
Parent terms: is a anion binding; is a organic acid binding; is a sulfur compound binding
